Organism: Homo sapiens
Source: Harmonizome dataset CCLE Cell Line Gene Expression Profiles
Set type: cell line
Association: gene-cell line associations by differential expression of gene across cell lines
Measurement: gene expression by microarray

High expression (205):
BDNF-AS CNTN3 NAALADL1 NREP YIPF5 TMEM263 MYH2 PLD5 KRTAP7-1 SMIM43 P4HA3 DNAJC13 COL12A1 FAP GREM1 PDE7B SCN9A HOXC8 GSTM5 RCN3 OSBPL8 BMPER LOX SEC24D FGF2
GLT8D2 GPR176 TNFRSF11B ANXA2P1 CPXM2 PF4V1 USO1 PPP1R3C IGFBP5 MMP3 SSTR1 EMILIN1 TBC1D8B ADAMTSL1 SEC23A GALNT5 ANGPT1 DACT1 CXCL6 SGCG AZI2 ANXA2P2 FBN1 KCNK2 FGF7
MYH1 CLDN11 UGGT2 PMCHL1 KRTAP4-12 PPBPP2 MXRA8 RECK LRRC2 GLT8D1 DPT PTGIS EFEMP2 CAVIN3 PDGFRA TPM2 FKBP10 TBCK TCP11L1 CDK15 PAPPA METRNL MAGI2-AS3 FKBP7 COL1A2
ARSB CCDC85A MMP2 RPL10 ANO10 TPM4 GREM2 TBX5 CCDC71L FBLN5 PRSS12 DSEL MFGE8 MIR22HG CCDC80 FLRT2 IL1R1 GOPC MIR31HG RSPO3 DNM3OS KDELR3 EOGT BBS9 CDH6
FIBIN BDKRB1 XYLT1 HOXA6 CHRM2 MBNL2 COL3A1 VAT1L ANGPTL1 SOCS6 F10 BDNF GAS6 MYDGF ZNF25 ZCWPW2 HTR2A SYNPO2 SH3PXD2A RAB1A ALDH1L2 TMEM47 TWIST2 SULF1 COL6A3
LOC100507165 IFNA1 PSG4 INTU DNAJB4 KRTAP2-2 AZGP1P1 COL1A1 SKIC3 ITGBL1 THBS1 SYNC ABCA8 C1S CLMP LAMA4 CNTNAP1 TAGLN ARMH4 SEC31A HAS2 NOX4 ADAM33 FBN2 SOD2
CKAP4 ISLR EPG5 THY1 STC2 SURF4 COMP SERPINH1 FRMPD4 OLFML3 PGM3 CEMIP KRTAP1-5 FN1 GALNT15 LDB2 PITX2 DRP2 TMED7 HSPB7 COPZ2 DRAM1 IKBIP NEK7 COPB2
CXCL12 DIRAS3 ADGRA2 NAV3 GRIA3 PKD1L1-AS1 MXRA5 MAB21L1 WNT5A CH25H HEG1 PID1 DAB2 CYBRD1 HOXA5 PGRMC2 ENPP2 TNS1 ATP8B2 HSD11B1 SOCS5 ZEB1 HERC4 VCAN SCARF2
GRIK2 COL16A1 SNORD114-3 CHSY3 ARL1

Low expression (340):
LOC339593, DAOA-AS1, ARX, TMEM209, CTNND2, MAGEE2, LOC100507277, FFAR4, LOC146513, STAC3, SHMT1, ZNF749, BEND3, LRRC7, HROB, GPR83, ADAMDEC1, SERPINA10, LEP, MMP20, SLC25A19, TM7SF3, L2HGDH, USP37, GPRIN1,
DTHD1, COL6A5, ZNF678, TENT5D, ESRRA, LINC02901, ATP1A4, RAB37, TEDC1, PPP1R1A, DCLK3, HNRNPL, TICRR, NRF1, TMEM212, AKAP1, MYLIP, PGP, CCDC196, BAHD1, GPR25, PALB2, TTC16, BAZ2A, COA1,
ZNF385B, KIR2DL1, EXD1, FBXO45, LOC283588, RBM15, PIAS4, LOC100506286, POLE, SLC25A10, SOX7, SH2D4B, DDX11, THAP9, TMEM97, LINC00301, CCDC34, UMPS, RPRD1B, CCSER1, HAUS5, SPO11, SALL3, CCDC138, BCAS1,
TIMELESS, BLM, FBXO46, NUP62, SMPX, ZSWIM1, TNNI3, CIBAR1-DT, GRAP2, UQCC4, CISD2, FABP2, TMEM38B, MCM3, MMAB, TINAG, EDN3, LIN9, FUT9, DBF4B, TNFRSF11A, AUNIP, IFNA6, ATAD5, MTBP,
RAD54L, MRTFB, NUP214, ASF1B, PPM1H, NEMP1, BBOX1, LRRC8B, RBBP4, EPHA7, NDC1, SLC6A2, DSN1, TOPBP1, SLC25A5, ORC1, NUP205, THOC6, CYBB, NUP155, CHTF18, BRCA1, CEP152, OLA1, TUT1,
TFF2, PRCC, HES5, CKMT2, FBXO16, MTF2, MGME1, WIF1, FAM217B, CNOT3, KCNC1, AFDN, POU4F2, ESPL1, ABLIM2, RAG1, TUBD1, FEN1, SLC29A1, SUGT1P3, SUV39H2, CDC6, STAMBP, CRISP2, RFWD3,
DOLPP1, SLC6A14, CDC25A, CHAF1A, FCAR, IQCC, OR3A2, LPL, PPP1R10, COX8C, CYP24A1, PKMYT1, GYS2, PPARGC1B, SNRNP40, NUBP2, E2F1, ZNF124, MCM2, ARHGEF39, PRIM1, AHCY, NUP35, CNTNAP5, FCRL4,
CCDC83, MAP3K1, LINC00852, HFM1, ANKRD23, LOC441179, PPP1R17, LOC442028, RFC5, CUX2, CDHR3, GINS1, MARK2, ADIPOR2, PASK, FHL5, TRAIP, S100Z, SLC17A8, CPXCR1, CORO7, GBP4, RDH13, ZNF473, FANCC,
CDCA5, C19orf48P, OR1F2P, RMND5A, ARHGAP39, MCM10, BRCA2, GUSB, BRSK1, FAM81A, SUV39H1, PARP15, NASP, POLA2, PDRG1, DCAF1, FLJ22184, DPYSL5, NCAPH, P2RY10, RBM14, STXBP5L, POLD1, GOLGA7B, PLEKHA7,
TRIM11, ACTR5, BUB1B, LOC441666, SLCO1A2, IFNA8, STAP1, DEPDC1B, SLC26A6, LOC286177, TOP3A, CENPQ, POLA1, SLC6A20, SMG7, TROAP, RFC4, CALB1, MCM4, CDT1, FAT2, RTP1, TTLL6, KCNJ4, PLG,
POLR2H, SLCO4A1, ERICH3, TTC32, ELMO1, SMARCD1, GPLD1, GIMAP6, MSL2, GNGT1, PLAGL2, CRYBA2, PPTC7, AKR1D1, STATH, TRAV13-2, HMGCR, TPD52, DPY19L2P3, C9orf57, RPS6KA5, ZGRF1, UGT1A8, GUCY2F, PRIMA1,
C6orf136, SSTR2, SULT1C2, CAPN14, LOC100272217, CENPA, ABCG1, MRM3, NUSAP1, LIME1, ZNF852, DBF4, CCDC150, TMPRSS11B, CIAO1, RMI2, CDC7, R3HDM1, UNC5CL, STRBP, TFAM, LRRC63, CATSPER2, ZDHHC13, C19orf81,
SELENOI, TRIM9, ATL2, CDK1, TMEM86B, KRT17, NIF3L1, OR10H3, SAPCD2, RRN3P3, CCNF, RFC2, DUS4L, NCAPD3, ZDHHC22, PDZD2, LMTK2, ZNF689, ARHGAP15, WDR90, LOC400692, NUP85, CEP131, LHX2, APEX2,
PDE3A, ATAD2, XRCC1, NLRP11, LOC100505774, DCLRE1A, TXLNGY, PPAT, ZNF221, FAM181A-AS1, MIS18A, NOP56, THSD7A, DDIAS, NKRF

Gene list: HS606T
cell line derived from breast (Cancer Cell Line Encyclopedia)
